Organism: Mus musculus
Source: miEAA, GO Annotations indirect mature

microRNAs (19):
mmu-miR-142a-5p, mmu-miR-149-5p, mmu-miR-15a-5p, mmu-miR-17-5p, mmu-miR-1943-5p, mmu-miR-1952, mmu-miR-26a-5p, mmu-miR-297a-5p, mmu-miR-3058-5p, mmu-miR-3064-3p, mmu-miR-30e-5p, mmu-miR-324-3p, mmu-miR-335-3p, mmu-miR-335-5p, mmu-miR-362-5p, mmu-miR-665-3p, mmu-miR-693-5p, mmu-miR-758-3p, mmu-miR-9-5p

microRNA set: regulation of macroautophagy (GO:0016241)
